PD120634
Homo sapiens, Probes & Drugs

Targets (8):
- DNAB: biochemical pActivity 5.42
- MAPT (microtubule associated protein tau): biochemical pActivity 5.35
- NPSR1 (neuropeptide S receptor 1): biochemical pActivity 4.6
- FFP: biochemical pActivity 4.9
- MAPK1 (mitogen-activated protein kinase 1): biochemical pActivity 4.4
- RORC (RAR related orphan receptor C): biochemical pActivity 4.45
- RAD51 (RAD51 recombinase): biochemical pActivity 5.08
- KDM4E (lysine demethylase 4E): biochemical pActivity 4.55
